Coffin-Siris syndrome
Homo sapiens, DisGeNET, all sources

UMLS: C0265338
Class: Disease or Syndrome

Score 0.3 or more (13):
ARID1B, ARID1A, SMARCE1, SOX11, SMARCA1, SMARCA4, SMARCB1, SMARCA2, DPF2, PHF6, ARID2, SMARCC2, SOX4

Score 0.1 to 0.3 (1):
- BANF1 (barrier to autointegration nuclear assembly factor 1)

Score below 0.1, mostly text-mined (42):
WG, SDHD, IL10, SDHB, SDHC, CMAS, FAS, FASLG, ATM, ATR, CD14, SARDH, EDN1, HLA-DRB1, HLA-DRB4, IL5, ITGB2, MMP2, MMP9, MPO, PGR, PREP, PRTN3, SET, SORD,
TRBV20OR9-2, TGFB1, TGFB2, TNF, TNFSF10, TNFRSF10C, CCL26, FAM3C, SDS, NIPBL, PTPN22, SMARCAL1, WNT16, IL17RB, MYDGF, IL25, CPED1
